Organism: Mus musculus
Source: miEAA, miRWalk GO mature

microRNAs (12):
mmu-miR-136-5p, mmu-miR-15a-5p, mmu-miR-181a-5p, mmu-miR-19b-3p, mmu-miR-223-3p, mmu-miR-24-3p, mmu-miR-26a-5p, mmu-miR-301b-3p, mmu-miR-34b-5p, mmu-miR-451a, mmu-miR-541-5p, mmu-miR-9-5p

microRNA set: GO0042165 neurotransmitter binding
